Cycling cell, Salivary gland
Homo sapiens, CellMarker 2.0

Papers: The differential immune responses to COVID-22 in peripheral and lung revealed by single-cell RNA sequencing. Cell discovery 2020 (PMID 33101705)
Tissue: Salivary gland
Condition: normal

Marker genes (1):
- MKI67 (marker of proliferation Ki-67): experiment (PMID 33101705)
